# PD233148

Organism: Homo sapiens
Source: Probes & Drugs

Targets (4):
- KMT2A (lysine methyltransferase 2A): biochemical pActivity 4.7
- MEN1 (menin 1): biochemical pActivity 4.7
- RAB9A (RAB9A, member RAS oncogene family): biochemical pActivity 5.25
- RORC (RAR related orphan receptor C): biochemical pActivity 5.5
